GO term: JNK cascade
Species: Homo sapiens
Database: Gene Ontology annotations
Description: A MAPK cascade containing at least the JNK (MAPK8) MAP kinase. It starts with the activation of JUN3K (a MAPK3K), which activates JNKK a MAP2K), which in turn activates JNK. The cascade can also contain an additional tier: the upstream MAP4K. The kinases in each tier phosphorylate and activate the kinases in the downstream tier. The JNK cascade is activated by stress signals, as well as by G protein-coupled receptors, growth factors, and cytokines, and results in cellular responses such as cell proliferation, cell differentiation, apoptosis and inflammation.
Identifier: GO:0007254
Synonyms: c-Jun N-terminal kinase cascade; MAPK8 cascade
Parent terms: is a MAPK cascade
Child terms with annotated genes: JUN phosphorylation (1)
Aspect: biological process
Evidence codes: IBA biological aspect of ancestor; IDA direct assay; IEA electronic annotation; IMP mutant phenotype; IPI physical interaction; ISS sequence or structural similarity; NAS non-traceable author statement; TAS traceable author statement

Genes annotated directly (30):
- CRKL (CRK like proto-oncogene, adaptor protein): involved in, TAS PMID:8798523
- MINK1 (misshapen like kinase 1): involved in, TAS PMID:10708748
- MAPK8 (mitogen-activated protein kinase 8): involved in, IDA PMID:8654373; IBA
- ARHGEF6 (Rac/Cdc42 guanine nucleotide exchange factor 6): involved in, NAS PMID:11564864
- FGF14 (fibroblast growth factor 14): acts upstream of or within, IPI with UniProtKB:Q9ERE9 PMID:12815063
- LRRK2 (leucine rich repeat kinase 2): involved in, IDA PMID:19302196
- MAPK9 (mitogen-activated protein kinase 9): involved in, IDA PMID:8654373; IBA
- TNFRSF19 (TNF receptor superfamily member 19): involved in, NAS PMID:10809768
- SH2D3A (SH2 domain containing 3A): involved in, TAS PMID:10187783
- MAP3K10 (mitogen-activated protein kinase kinase kinase 10): involved in, TAS PMID:10801775
- MAP3K11 (mitogen-activated protein kinase kinase kinase 11): involved in, IMP PMID:15258589; IBA; IEA
- PTGER4 (prostaglandin E receptor 4): involved in, ISS
- MAPK10 (mitogen-activated protein kinase 10): involved in, IBA; ISS PMID:8654373
- JUN (Jun proto-oncogene, AP-1 transcription factor subunit): involved in, ISS; IEA
- DUSP9 (dual specificity phosphatase 9): involved in, TAS PMID:9030581
- DAXX (death domain associated protein): involved in, IDA PMID:9215629
- MAP4K3 (mitogen-activated protein kinase kinase kinase kinase 3): involved in, TAS PMID:9275185
- SH2D3C (SH2 domain containing 3C): involved in, TAS PMID:10187783
- MAP3K7 (mitogen-activated protein kinase kinase kinase 7): involved in, IDA PMID:9079627; TAS; IBA; IEA
- GPS1 (G protein pathway suppressor 1): involved in, TAS PMID:8943324
- MAP3K20 (mitogen-activated protein kinase kinase kinase 20): involved in, IDA PMID:11836244; IDA PMID:12220515; IDA PMID:14521931; IDA PMID:15737997; 2 more
- FGF12 (fibroblast growth factor 12): acts upstream of or within, IPI with UniProtKB:Q9ERE9 PMID:12815063
- MAP3K5 (mitogen-activated protein kinase kinase kinase 5): involved in, IDA PMID:11959862; IDA PMID:21771788; IMP PMID:22095282; IBA
- MAP4K1 (mitogen-activated protein kinase kinase kinase kinase 1): involved in, IDA PMID:8824585
- MAP4K2 (mitogen-activated protein kinase kinase kinase kinase 2): involved in, TAS PMID:7477268
- MAP2K7 (mitogen-activated protein kinase kinase 7): involved in, TAS; ISS
- GPS2 (G protein pathway suppressor 2): involved in, TAS PMID:8943324
- MAP2K4 (mitogen-activated protein kinase kinase 4): involved in, TAS PMID:7716521; TAS
- MAP3K13 (mitogen-activated protein kinase kinase kinase 13): involved in, IDA PMID:11726277; IDA PMID:9353328; IEA; ISS (occurs in neuron); 4 more
- MAP3K12 (mitogen-activated protein kinase kinase kinase 12): involved in, TAS PMID:8637721; IEA; ISS (occurs in neuron); ISS (has input MAPK9; occurs in neuron; has input MAPK8; occurs in neuron); 3 more

Genes annotated directly: involved in, IEA (11):
- ATF2 (activating transcription factor 2)
- BECN1 (beclin 1)
- CASR (calcium sensing receptor)
- IRAK1 (interleukin 1 receptor associated kinase 1)
- IRAK4 (interleukin 1 receptor associated kinase 4)
- MAP1LC3A (microtubule associated protein 1 light chain 3 alpha)
- MYD88 (MYD88 innate immune signal transduction adaptor)
- NFKB1 (nuclear factor kappa B subunit 1)
- SMAD3 (SMAD family member 3)
- TLR3 (toll like receptor 3)
- TLR7 (toll like receptor 7)

Genes annotated directly: involved in, IBA (4):
- MAPK8IP1 (mitogen-activated protein kinase 8 interacting protein 1)
- MAP3K6 (mitogen-activated protein kinase kinase kinase 6)
- MAPK8IP2 (mitogen-activated protein kinase 8 interacting protein 2)
- MAP3K15 (mitogen-activated protein kinase kinase kinase 15)
